microRNA set: Zeb2
Species: Mus musculus
Database: miEAA, miRTarBase mature

microRNAs (31):
mmu-let-7b-5p, mmu-miR-1187, mmu-miR-1198-5p, mmu-miR-141-3p, mmu-miR-17-5p, mmu-miR-183-5p, mmu-miR-192-5p, mmu-miR-1970, mmu-miR-19b-3p, mmu-miR-200a-3p, mmu-miR-200b-3p, mmu-miR-200c-3p, mmu-miR-215-5p, mmu-miR-26a-5p, mmu-miR-297a-5p, mmu-miR-297b-5p, mmu-miR-297c-5p, mmu-miR-301b-3p, mmu-miR-324-3p, mmu-miR-338-5p, mmu-miR-429-3p, mmu-miR-466a-5p, mmu-miR-466d-5p, mmu-miR-466e-5p, mmu-miR-466i-5p,
mmu-miR-466k, mmu-miR-466l-5p, mmu-miR-466p-5p, mmu-miR-511-3p, mmu-miR-599, mmu-miR-666-5p
